Set: GNB2
Species: Homo sapiens
Database: Enrichr library BioPlex 2017
Set type: proteins that physically interact with the named protein or belong to its complex
Resource: http://bioplex.hms.harvard.edu/

Genes (64):
ACSF2, ADAM21, ADGRE5, AKR7A3, ANGPTL7, ANXA1, ASB6, BMP7, CBLN4, CCT2, CCT3, CCT4, CCT6A, CCT6B, CD27, CHIA, CLU, CPLX3, CTSE, CYP8B1, DEFB104A, EIF3L, FBXL14, FMO2, GALK2,
GBP1, GDF9, GNAI3, GNAS, GNG5, GRN, HMOX2, HTR2C, IGFBP1, IL27RA, KCNJ5, LRP1, MMP26, NAT16, NTRK3, PACC1, PDCL, PFDN1, PFDN4, PFDN5, PFDN6, PLA2G10, POLR3E, PRAMEF17, SCMH1,
SERINC1, SHBG, SLC29A1, SLC4A8, SLC6A5, SP6, TARDBP, TCP1, TCTN1, TINAGL1, TMPRSS12, TXNDC9, VBP1, ZNF517
